Organism: Homo sapiens
Source: Harmonizome dataset CTD Gene-Disease Associations
Set type: disease
Association: gene-disease associations by manual literature curation
Measurement: association by literature curation

Genes (643):
SLC9A4, IL6, TNF, CASP3, IL1B, CAT, FOS, REN, BCL2, NFKBIA, HMOX1, MAPK3, PTGS2, CALCA, NOS2, MAPK1, VEGFA, JUN, MPO, CCL2, ICAM1, TAC1, IFNG, CD36, CXCL8,
ABCC4, LPL, ALB, PARP1, DDIT3, TGFB1, BAX, IL10, CA2, ATP5F1B, HSPA1A, CXCL2, ADRB2, NR3C1, DRD1, AGT, G6PD, CASP9, GPT, CPT1A, CEBPB, UCP2, EGR1, TP53, STAT3,
FAS, LEP, EDN1, PPARG, ADRB1, RELA, GADD45A, CCL3, HSF1, PPARA, GSTP1, AKT1, NPY, NOS3, NUPR1, PCK1, CLU, HIF1A, SREBF1, PPARGC1A, PFKFB3, NFKB1, DUSP1, IL2, UCP1,
TIMP1, SLC22A7, SOD1, PRKCE, PKLR, CYP51A1, PRL, FABP1, BCL2L11, GSTT1, NGF, CCND1, FADS2, HNF4A, EDNRB, CCN2, SOD2, CREM, FOXO1, ABCC3, MMP9, ENO3, APOE, GCLC, GPX1,
CASP8, CCND2, GSTM3, ID2, NES, SLC22A2, CXCL1, ALDH1A1, CYP4A11, ODC1, SPP1, HSPB6, PDK4, FASN, LOX, CASP7, HSP90AA1, EFNA1, POR, BNIP3L, ARC, ADAMTS1, BNIP3, ABCB1, VEGFC,
NR4A1, CYP2E1, FOSL2, HSPA5, KDR, HSPD1, DRD2, ABCC2, HADH, UCHL1, MAPK8, GAP43, ADK, ASNS, CFLAR, ADRA1B, ACOX1, GRIA2, PPP1R15A, UBE2I, GCK, GDF15, ME1, MAOA, INSIG2,
PDE4B, NEFH, IL1A, CNR1, CRYAB, SNCA, ITGA2, GSK3B, UGT1A8, TRIB3, IGFBP1, CDKN1A, ACADM, IGF1, ADIPOQ, GOT1, MDH1, CDKN1C, AFMID, SCARB1, CYP3A4, PYGL, OXT, TAGLN, TIMP2,
TH, GNAS, HMGCS2, VCL, CTSL, ACTR3, CYP7A1, FDFT1, HPS1, GLS, EGFR, PRDX2, CDH17, ATP5F1E, BID, PTGS1, ACHE, HNRNPA1, HBEGF, SDC4, VCAM1, ASL, SDS, HDAC5, AK3,
GSR, ABCC6, RB1, TRPV1, EPHX1, S100A8, LDLR, ITGB1, ATF3, ADRB3, OTC, CYP8B1, PRKCA, SRC, NQO1, PCNA, UGT1A1, KCNJ8, PTK2B, GRB14, DUSP6, SOCS2, CCNG1, ILK, SLC2A1,
CALM1, CYP2C9, GH1, HSPA8, VDAC1, CAMK2A, JUNB, PDLIM7, MAP2K6, POMC, GAPDH, ROCK2, HSD17B4, JAK1, SULT1A1, MYC, BCL2L1, COL3A1, FABP5, ACO2, PIK3CA, INSIG1, SEMA6B, GJA1, BACH1,
FGF2, MAP1B, USP2, CYP26A1, THRSP, NEFL, AOC1, EHHADH, MMP13, GRIK5, SLC32A1, ELOVL6, LIF, GABRB1, MAL, IL2RA, STAR, FOXA3, LCN2, ALDOA, LEPR, HMGCS1, ATF4, AVPR1A, B2M,
LSS, UBTF, NFE2L2, NRP1, CAV1, GABRG2, MMP2, IL4, UCP3, HSPB1, LIPE, DDIT4, FABP4, TSC22D1, SQSTM1, ACACB, BGLAP, CASP4, TK1, ALAS1, TNFRSF10B, SLC22A8, COL1A1, GPD1, CASP1,
BMP4, ABCB4, ECI1, EGLN3, DNAJC12, GTPBP2, ACAT1, SQLE, RHNO1, EGR2, AQP4, NDRG2, GCLM, AACS, RAB4A, HIBADH, GADD45G, CYP1B1, TXNRD1, G6PC1, CEBPA, CYCS, CDK2, SLC27A2, COX6A1,
PFN1, MT1A, FOLR1, SPTBN1, PER1, IL12B, IGFBP3, ABCB11, FN1, SARDH, ATRX, CEBPD, EIF5, DBI, SERPINE1, CALR, SLC26A5, ATP2A2, ERRFI1, RGN, GABRA1, RGS2, NEFM, HDC, GLUL,
PRKCB, PENK, SLC75A1, SYT13, APRT, ARRB1, APAF1, INS, PTK2, EPHX2, MAP2, TFAM, VGF, SLC13A2, ATP5PD, MAP2K1, ABCC1, ARNT, CYBA, SERPINA12, ASIC3, CYBB, GDF11, SCD, HSD17B2,
TUBA1A, SYK, GZMA, PLCG1, HAL, CBS, PRDX1, MAP2K2, NR1I2, PTEN, ACSL1, TXN, SLC20A1, ABL1, EZR, CCN1, RRM2, IRS1, CRIP1, POU2F1, CTNNB1, KRT8, GSTT2, ACO1, NR1D1,
G6PC3, SYNM, CCND3, PTH, INHBE, SLC5A3, ACSL6, PFKM, NPPA, XDH, PHGDH, SLC30A1, EEF1A1, HIGD1A, KCNJ2, ACTN1, SLIT2, BCHE, S100B, ECH1, AVPR1B, ATG3, SCNN1A, HSPA1B, CDKN2C,
CYP1A1, SRGN, BAK1, DCN, DNAJB4, EIF4EBP1, DPYSL2, RETSAT, ASPA, FST, XIAP, ATP5PB, NDRG1, CHDH, PRKACA, IKBKB, NOCT, KCNA4, EPG5, PHB1, GOT2, SLC6A18, CYP7B1, MDM2, CHRM3,
SERPINA1, CDKN1B, CSRP3, CROT, PSMB2, PEX11A, TXNL1, E2F1, KLF9, ATP1A1, CDK4, MXRA7, POLR2F, OPRK1, MLYCD, ANGPT2, RACK1, CTSB, CDH1, TNFSF10, TUBA4A, RPS19, ACTB, GAD1, ADORA2A,
HMGB2, CCR2, LHB, HERC5, G0S2, TF, AKR1D1, ATF2, DCAF8, CD44, GNB5, IGF1R, DEPP1, GNB1, PSMB3, PAICS, FAT1, IFRD1, NOX4, ELOVL5, MSMO1, CTSD, PCBP1, AGPAT4, PXMP4,
KIFC3, HPGD, FABP2, PROSER3, GRIN2A, SLC22A1, EIF2S1, EIF2AK3, AIFM1, HSP90AB1, CDH2, MTTP, BST1, SUV39H1, ALDH2, INSR, NR1I3, PRKCD, ACADVL, CSNK2A1, ACADL, PSMC5, INHBA, IDI1, FMO1,
HMGCR, KCND3, NOVA1, SLC2A3, F2R, HMGB1, ADH1A, HTRA1, BMAL1, CYP2D6, APP, GFAP, FLT1, CCNE2, NOL3, PTMA, F2, FOSB, PDIA3, HOXA5, OAT, S1PR1, GRIA3, CSF2, TPM1,
SLC22A6, ALAD, NOS1, AK4, ERP29, OSGIN1, TXN2, GLUD1, ATP5PF, TYK2, PLOD2, GPD2, ACOT2, AHR, MT2A, ADORA1, SLC17A6, PF4, ABAT, GRM2, GRIK2, EIF2B4, TJP1, CCL4, SPARC,
MIF, MTOR, ABCA1, CREBBP, ASIC1, PKIA, GALNT10, POLR3K, DECR1, CES2, CDK6, PIK3R1, ASIC2, GRK2, NDUFB2, PDE3B, FNTB, BCKDHA, SCG5, HDGF, HSPA9, SLC9A1, CYP4B1, SYP, MPST,
GPM6A, TFR2, TIMM17A, MAFF, NME7, ITGA5, ZWINT, TNFSF11, RPSA, ACSL3, CASP6, NRF1, E2F8, SELENOM, LCAT, NREP, ATP5F1A, HEXA, PICALM, PXMP2, PKM, PIR, KCNK15, ACOT1, ADCY6,
RPL32, ASGR1, STXBP1, PMVK, ACAT2, COL18A1, RGS4, CCNF, ST3GAL6, PLAT, TRAF5, IL18, DDR2, INA, GNB2, GJA4, ACTG1, TKT

Gene list: Acidosis
Abnormal acid accumulation or depletion of base. (Human Phenotype Ontology, HP_0001941)
Link: http://ctdbase.org/detail.go?type=disease&acc=MESH:D000138
